Organism: Xenopus laevis
Source: Alliance of Genome Resources disease annotations
Evidence codes: IEA electronic annotation

Associated genes (2):
- dlx5.L (distal-less homeobox 5 L homeolog): implicated via orthology, IEA based on DLX5 (Hsa)
- dlx5.S (distal-less homeobox 5 S homeolog): implicated via orthology, IEA based on DLX5 (Hsa)

Disease: split hand-foot malformation 1
A split-hand/foot malformation that has material basis in contiguous gene mutations caused by deletion, duplication, or rearrangement of chromosome 7q21.3 involving the DSS1, DLX5, and DLX6 genes and possible regulatory elements in the region.
Identifier: DOID:0090021
Synonyms: DLX6-RELATED CONDITION; SHFD1; SHFM1; SHSF1; split-hand/foot malformation 1 with or without deafness; split hand foot deformity 1
Parent terms: is a autosomal dominant disease; is a split hand-foot malformation
